# Ehlers-Danlos syndrome dermatosparaxis type

Organism: Mus musculus
Source: Alliance of Genome Resources disease annotations
Evidence codes: IEA electronic annotation

An Ehlers-Danlos syndrome that is characterized by severe skin fragility, sagging, redundant skin and that has material basis in mutation in the gene encoding the procollagen protease ADAMTS2 on chromosome 5q35.

Associated genes (1):
- Adamts2 (ADAM metallopeptidase with thrombospondin type 1 motif 2): implicated via orthology, IEA based on ADAMTS2 (Hsa)

Identifier: DOID:0080733
Synonyms: ADAMTS2-RELATED CONDITION; dermatosparaxis; EDS7C; EDS VIIC; Ehlers-Danlos syndrome type VII, autosomal recessive
Parent terms: is a autosomal recessive disease; is a Ehlers-Danlos Syndrome Type 7
